Organism: Homo sapiens
Source: Harmonizome dataset HPO Gene-Disease Associations
Set type: phenotype
Association: gene-phenotype associations by mapping disease genes to disease phenotypes
Measurement: association by data aggregation

Genes (18):
- TRPM4 (transient receptor potential cation channel subfamily M member 4)
- CACNA1C (calcium voltage-gated channel subunit alpha1 C)
- KCNQ1 (potassium voltage-gated channel subfamily Q member 1)
- KCNE1 (potassium voltage-gated channel subfamily E regulatory subunit 1)
- AKAP9 (A-kinase anchoring protein 9)
- KCNE2 (potassium voltage-gated channel subfamily E regulatory subunit 2)
- CAVIN1 (caveolae associated protein 1)
- ANK2 (ankyrin 2)
- MECP2 (methyl-CpG binding protein 2)
- SCN5A (sodium voltage-gated channel alpha subunit 5)
- SNTA1 (syntrophin alpha 1)
- SCN4B (sodium voltage-gated channel beta subunit 4)
- CAV3 (caveolin 3)
- GMPPB (GDP-mannose pyrophosphorylase B)
- DNAJC19 (DnaJ heat shock protein family (Hsp40) member C19)
- KCNJ5 (potassium inwardly rectifying channel subfamily J member 5)
- KCNA5 (potassium voltage-gated channel subfamily A member 5)
- KCNH2 (potassium voltage-gated channel subfamily H member 2)

Set: prolonged qt interval
increase in the length of time required for ventricular depolarization and repolarization to occur, usually as a result of increased repolarization time, and is measured from the beginning of the QRS complex to the end of the T wave (Mammalian Phenotype Ontology, MP_0003233)
Link: http://compbio.charite.de/hpoweb/showterm?id=HP:0001657
